# PMC2575728__F2

Organism: Homo sapiens
Source: Harmonizome dataset PFOCR Pathway Figure Associations 2024
Set type: pathway
Association: protein-pathway associations extracted from figures in published literature
Measurement: association by literature curation

Following the cytokine signaling pathway to leukemogenesis: a chronology (Pathway Figure Optical Character Recognition, )

Genes (7):
EPOR LCK IL2RA JAK1 REL JAK3 JAK2

Study: PMC2575728
Link: https://pfocr.wikipathways.org/figures/PMC2575728__F2.html
